# PRKCG

Organism: Homo sapiens
Source: Harmonizome dataset KEA Substrates of Kinases
Set type: kinase
Association: substrate-kinase associations from low-throughput or high-throughput phosphoproteomics data
Measurement: association by data aggregation

protein kinase C, gamma. Protein kinase C (PKC) is a family of serine- and threonine-specific protein kinases that can be activated by calcium and second messenger diacylglycerol. PKC family members phosphorylate a wide variety of protein targets and are known to be involved in diverse cellular signaling pathways. PKC also serve as major receptors for phorbol esters, a class of tumor promoters. Each member of the PKC family has a specific expression profile and is believed to play distinct roles in cells. The protein encoded by this gene is one of the PKC family members. This protein kinase is expressed solely in the brain and spinal cord and its localization is restricted to neurons. It has been demonstrated that several neuronal functions, including long term potentiation (LTP) and long term depression (LTD), specifically require this kinase. Knockout studies in mice also suggest that this kinase may be involved in neuropathic pain development. Defects in this protein have been associated with neurodegenerative disorder spinocerebellar ataxia-14 (SCA14). [provided by RefSeq, Jul 2008] (NCBI Entrez Gene Database, 5582)

Genes (39):
C5AR1, KIR3DL1, GSK3B, TOP2A, GSK3A, EIF4E, AICDA, GRIN2B, PA2G4, MAPT, GJA1, STXBP1, APTX, RPS6KB2, PEBP1, CYTH2, NUMB, GRK2, PRKCG, CASR, OPRM1, OCLN, GRIA1, GRIA4, ARHGEF7,
HABP4, MMP14, HSP90AA1, CD5, IRS1, DAB2, NRGN, GRM5, YWHAE, NGFR, KCNC4, CHAT, SDC2, VTN

Link: http://www.ncbi.nlm.nih.gov/gene/5582
